# positive regulation of T-helper cell differentiation

Organism: Homo sapiens
Source: Harmonizome dataset GO Biological Process Annotations 2023
Set type: biological process
Association: gene-biological process associations from curated gene annotations
Measurement: association by literature curation

Any process that activates or increases the frequency, rate or extent of T-helper cell differentiation. (Gene Ontology, GO_0045624)

Genes (13):
ANXA1, CCL19, CD80, CD86, IL18, MALT1, NFKBID, NFKBIZ, NLRP3, PRKCZ, RARA, SOCS5, TNFSF4

Link: http://amigo.geneontology.org/amigo/term/GO_0045624
